CASC4
Homo sapiens, miEAA, miRTarBase mature

microRNAs (5):
- hsa-miR-30c-5p
- hsa-miR-381-3p
- hsa-miR-125a-5p
- hsa-miR-151a-3p
- hsa-miR-485-5p
